metabolic dysfunction-associated steatotic liver disease
Rattus norvegicus, Rat Genome Database disease ontology annotations

A steatotic liver disease characterized by at least one of five specified cardiometabolic risk factors and no other discernible cause with normal to no alcohol use. The five cardiometabolic risk factors are: (1) higher than normal body mass index or waist circumference; (2) higher than normal serum glucose or glycated hemoglobin level, or type 2 diabetes; (3) higher than normal blood pressure or hypertensive treatment; (4) higher than normal plasma triglycerides or lipid lowering treatment; and (5) lower than normal plasma high-density lipoprotein cholesterol.

Identifier: DOID:0080208
Synonyms: MAFLD; MASLD; metabolic-associated fatty liver disease; metabolic dysfunction-associated fatty liver disease; metabolic dysfunction-related steatotic liver disease; NAFL
Parent terms: is a steatotic liver disease
Child terms with annotated genes: metabolic dysfunction-associated steatohepatitis (73)
Evidence codes: IDA direct assay; IEP expression pattern; IMP mutant phenotype; ISO sequence orthology; ISS sequence or structural similarity

Genes annotated directly (203):
- Dgat2: ISO PMID:17618857 | treatment, IEP PMID:24166662; IEP PMID:26394137
- Tlr4: IEP PMID:23301938 | severity, ISO PMID:22253482 | treatment, IEP PMID:25413054
- Phyh: treatment, IEP PMID:29031784
- Esr1: ISO from CTD PMID:34274649
- Ppard: ISO from CTD PMID:16574099
- Gsta1: ISO from CTD PMID:23643483
- Nts: ISO PMID:35769889
- Aco1: IDA PMID:23805238
- Adh4: ISO from CTD PMID:29718361
- Ppara: ISO from CTD PMID:23603006 | treatment, ISO PMID:31211621
- F2: ISO from CTD PMID:22841818
- Nr5a2: ISO from CTD PMID:29515023
- Tnfrsf1b: ISO from CTD PMID:20353583
- Igf1r (insulin-like growth factor 1 receptor): susceptibility, IEP PMID:24275070
- Hadha: IEP PMID:24782632
- Acacb: treatment, IEP PMID:26394137
- Cat (catalase): ISO from CTD PMID:29718361
- Sirt3: treatment, IDA PMID:22327056
- Vdr (vitamin D receptor): ISO PMID:27245430 | treatment, ISO PMID:27245430
- Pparg: ISO from CTD PMID:35654975
- Igfbp7: IEP PMID:31805951 | disease progression, ISO PMID:35312185; ISO PMID:36034446 | treatment, ISO PMID:31397492
- Sod2: ISO PMID:15094225 | treatment, ISO PMID:24597775
- Abcc2: ISO from CTD PMID:29341352 | severity, ISO PMID:18926681
- Nos2: ISO PMID:21948338
- Mttp: ISO PMID:15094225; ISO from CTD PMID:35654975
- Krt18: IEP PMID:29989845; ISO PMID:30089409 | disease progression, IEP PMID:30149902; ISO PMID:30839434
- Adrb3: ISO PMID:15318095
- Scd: treatment, IEP PMID:26394137
- Stc2: ISO from CTD PMID:24097666
- Adipor2: IEP PMID:17006986 | severity, ISO PMID:19422483 | susceptibility, ISO PMID:25345946; ISO PMID:29569260 | treatment, IEP PMID:25536648; IEP PMID:26770322
- Cd14: ISO from CTD PMID:20353583
- Scarb1: ISO from CTD PMID:23127599
- Foxo1: treatment, IMP PMID:30186875
- Rcan2: ISO from CTD PMID:39710154
- Fasn: treatment, IEP PMID:26394137
- Pklr: treatment, IEP PMID:26394137
- Eif2ak1: ISO from CTD PMID:29289645
- Gpx1: treatment, ISO PMID:24597775
- Atp5f1a: IDA PMID:25222487
- Lep: IEP PMID:20476641; IEP PMID:30052309; ISO PMID:18713300; 2 more
- Abcg5: disease progression, IEP PMID:23117815
- Lpl (lipoprotein lipase): treatment, IDA PMID:30214514; IEP PMID:27978932
- Retn: IEP PMID:20560816
- Acadvl: treatment, IEP PMID:22569299; IEP PMID:23076603
- Azgp1 (alpha-2-glycoprotein 1, zinc-binding): treatment, IEP PMID:27982256
- Col1a1: treatment, IDA PMID:17241878; ISO PMID:23703580
- Idh2: severity, ISO PMID:29861476 | susceptibility, ISO PMID:31064654
- Cd36: ISO PMID:21216282; ISO PMID:24280415
- Cyp17a1: ISO from CTD PMID:15706422
- Nqo1: ISO from CTD PMID:29289645 | treatment, IEP PMID:28932253
- Aldh1a1 (aldehyde dehydrogenase 1 family, member A1): ISO from CTD PMID:29718361
- Mir122: ISO PMID:35769889
- Rdx: ISO from CTD PMID:29341352
- Pla2g7: ISO PMID:22112193
- Prkcd: ISO from CTD PMID:29341352
- G6pd: treatment, IEP PMID:20211032
- Prdx3: ISO from CTD PMID:34678374
- Rag2 (recombination activating 2): ISO from CTD PMID:24211274
- Il6: ISO PMID:18510618; ISO PMID:27730688
- Prf1: ISO from CTD PMID:24211274
- Nampt: treatment, IEP PMID:27982256
- Creb1: treatment, ISO PMID:28770225
- Met: disease progression, ISO PMID:24845607
- Pemt: ISO from CTD PMID:29416063
- Gpam: treatment, IEP PMID:26394137
- Tfrc: IEP PMID:23805238
- Acaca: treatment, IEP PMID:26394137
- Abcb1a: IEP PMID:22112382
- Tgfb1: ISO from CTD PMID:21664615
- Srebf1: ISO from CTD PMID:23603006 | disease progression, ISO PMID:29173234 | treatment, IEP PMID:26394137
- Fto (FTO, alpha-ketoglutarate dependent dioxygenase): IEP PMID:23329013; ISO from CTD PMID:35654975
- Mir155 (microRNA 155): ISO PMID:27832630; ISO PMID:27856635
- Tnfaip3: severity, ISO PMID:27253414
- Mthfr: severity, ISO PMID:24488901 | susceptibility, ISO PMID:17563923
- Apoh: ISO from CTD PMID:35654975
- Il4: ISO from CTD PMID:21664615
- Hfe (homeostatic iron regulator): ISO PMID:9453491
- Mfn2: treatment, IEP PMID:26401075
- Ahr: ISO PMID:23508103; ISO from CTD PMID:29416063
- Aldh4a1: ISO from CTD PMID:29718361
- Adipoq: IEP PMID:21255792; IEP PMID:22152320; IEP PMID:30186875; 3 more | disease progression, ISO PMID:18713296 | susceptibility, ISO PMID:22269154; ISO PMID:26042596
- Lama1: ISO from CTD PMID:21664615
- Apoe: IDA PMID:21184788
- Abcb4 (ATP binding cassette subfamily B member 4): ISO from CTD PMID:20040336
- Mlxipl: treatment, IEP PMID:26394137
- Irs2: IEP PMID:20846698
- Csf2 (colony stimulating factor 2): ISO from CTD PMID:21664615
- Serpina1: ISO from CTD PMID:35654975
- Il18: ISO PMID:20422882 | severity, ISO PMID:28660148 | treatment, IEP PMID:24006666
- Apoa1: treatment, ISO PMID:26420354
- Slc22a4: treatment, IEP PMID:32429274
- Tg: sexual dimorphism, ISO PMID:30016121
- Folr2: ISO from CTD PMID:30794826
- Tlr2: sexual dimorphism, IEP PMID:33770523
- Akt1: susceptibility, ISO PMID:37525829 | treatment, IEP PMID:30186875
- Ldlr (low density lipoprotein receptor): ISO from CTD PMID:20938947
- Sirt4: IEP PMID:20651844
- Ngf: ISO PMID:22434756
- Tlr9: ISO PMID:28687713
- Il13: ISO PMID:18802068
- Hmgcr: IEP PMID:19913842 | disease progression, IEP PMID:23117815
- Pdk4: ISO from CTD PMID:29289645
- Mmp1: ISO from CTD PMID:21664615
- Gpt2: ISO PMID:18710424; ISO PMID:22922605
- Ace: ISO from CTD PMID:21664615
- Gpt: ISO PMID:18710424; ISO PMID:22922605; ISO from CTD PMID:35654975 | severity, ISO PMID:24768200
- Mir34a: ISO PMID:27077736
- Pten: ISO from CTD PMID:26023714
- Gstt1: ISO from CTD PMID:23643483
- Gstp1: ISO from CTD PMID:23643483
- Ptgs2 (prostaglandin-endoperoxide synthase 2): treatment, ISO PMID:26723251
- Fgfr1: severity, ISO PMID:32195457
- Ar: ameliorates, ISO PMID:36555703
- Ppargc1b: treatment, IEP PMID:26394137
- Ppargc1a: IDA PMID:21373642 | susceptibility, ISO PMID:23269818 | treatment, IEP PMID:26394137
- Mlycd: treatment, IEP PMID:26394137
- Jak2: IDA PMID:18782535; ISO from CTD PMID:28100771
- Slc22a5: treatment, IEP PMID:32429274
- Adamts13: IEP PMID:19652891
- Nr1h4: ISO from CTD PMID:29142166; ISO PMID:29743187 | disease progression, IEP PMID:23117815 | severity, ISO PMID:12971955 | susceptibility, ISO PMID:23700488 | treatment, IEP PMID:30257410
- Ikbkg: ISO from CTD PMID:21115542
- Tnf: IEP PMID:19034968; ISO from CTD PMID:32613381 | severity, ISO PMID:25894568 | treatment, IEP PMID:25219124
- Mapk8 (mitogen-activated protein kinase 8): IEP PMID:27909723 | treatment, IEP PMID:24404139
- Sirt2: treatment, IDA PMID:22327056
- Hp: IEP PMID:21806828; ISO PMID:21806828
- Ezh2: IEP PMID:24351808
- Fgf21: ISO from CTD PMID:26797127 | severity, ISO PMID:32195457
- Trib3: ISO from CTD PMID:29289645
- Cpt1a: ISO from CTD PMID:29289645 | treatment, ISO PMID:31211621
- Tm6sf2: ISO from CTD PMID:24531328
- Htr2b: ISO PMID:33081272
- G6pc1 (glucose-6-phosphatase catalytic subunit 1): ISO PMID:30100243 | treatment, ISO PMID:27840945
- Xbp1: ISO from CTD PMID:24097666 | treatment, IEP PMID:26394137
- Sirt6: treatment, IEP PMID:21373642
- C1qc: ISO from CTD PMID:35789393
- Flna: ISO from CTD PMID:37740811
- Cyp1a2: ISO from CTD PMID:27565560
- Il1b: ISO PMID:27730688; ISO from CTD PMID:32613381
- Il1rn: ISO from CTD PMID:35654975 | severity, ISO PMID:22027586
- Cobll1: ISO from CTD PMID:35654975
- Il3: ISO from CTD PMID:21664615
- Pon2: treatment, IEP PMID:22536512
- Cxcl10: treatment, ISO PMID:28824718
- Mrtfa: ISO from CTD PMID:33779332
- Gstk1: treatment, IEP PMID:28849192
- Il1a: ISO from CTD PMID:21664615
- Ccl5: ISO PMID:27639593 | disease progression, IEP PMID:27639593 | treatment, IMP PMID:27639593
- Abcb1b (ATP-binding cassette, sub-family B member 1B): IEP PMID:22112382
- Rarres2: IEP PMID:23507574; ISO PMID:23507574 | disease progression, ISO PMID:23507574
- Tff3: ISO PMID:31211621 | treatment, ISO PMID:31211621
- Alox15: ISO PMID:20967760
- Serpinb2: ISO from CTD PMID:21664615
- Ech1 (enoyl-CoA hydratase 1): treatment, ISO PMID:31961704
- Ggt1: ISO PMID:23730648
- Mir200b: severity, ISO PMID:20548288; ISO PMID:22561871
- Ca3: IEP PMID:35108454
- Htr2a: ISO PMID:33081272 | treatment, ISO PMID:35732081
- Atg7: treatment, IEP PMID:31787541
- Sirt1: ISO from CTD PMID:26026874 | severity, ISO PMID:20033348; ISO PMID:22902550 | treatment, IEP PMID:17498258
- Abcc3: IEP PMID:22112382
- Lepr: ISO PMID:22215535; ISS from MouseDO | susceptibility, ISO PMID:27257426
- Hamp: IEP PMID:28051796; IEP PMID:29871592
- Il10: severity, ISO PMID:25894568
- Ccr2: susceptibility, ISO PMID:26591766
- Cyp2e1: ISO from CTD PMID:26428356; ISO PMID:26703967 | treatment, IEP PMID:25317811; ISO PMID:28458161
- Gsr: treatment, IEP PMID:24622831
- Nlrp3: ISO from CTD PMID:34274649; ISS from MouseDO
- Mir20a: IEP PMID:30030064
- Becn1: treatment, IEP PMID:31787541
- Actb: IDA PMID:25282656
- Samm50: ISO PMID:26740948
- Fas: ISO from CTD PMID:23127599
- Aldh2: ISO from CTD PMID:29718361 | susceptibility, ISO PMID:27214654 | treatment, ISO PMID:25392542; ISO PMID:31026768
- Mir22: severity, ISO PMID:32195457 | treatment, ISO PMID:32195457
- Prkaca: ISO from CTD PMID:29341352
- Ahcy (adenosylhomocysteinase): ISO from CTD PMID:29127188
- Ifi30: ISO from CTD PMID:35654975
- Acadm: treatment, IEP PMID:23076603
- Prkce (protein kinase C, epsilon): ISO from CTD PMID:29341352
- Atp5f1b: ISO from CTD PMID:25666834
- B3gat1: ISO from CTD PMID:24211274
- Igf1: susceptibility, IEP PMID:24275070
- Irs1: IEP PMID:20846698
- Insr: susceptibility, IMP PMID:28468951; ISO PMID:28468951 | treatment, IEP PMID:29325294
- Trib1: ISO from CTD PMID:35654975
- Gnmt: ISO from CTD PMID:31086990
- Ucp2: IEP PMID:18543254; ISO PMID:18308829 | treatment, IDA PMID:21359922
- Nfe2l2: ISO from CTD PMID:25294219 | treatment, IDA PMID:23592516
- Cd163: exacerbates, ISO PMID:31027316
- Ins2: ISO from CTD PMID:32613381
- Abcg8: disease progression, IEP PMID:23117815
- Cyp27b1: ISO PMID:29710028
- Pnpla3: ISO from CTD PMID:18820647; ISO from ClinVar PMID:18820647; ISO PMID:24477042; 2 more | susceptibility, ISO PMID:26740948
- Serpine1 (serpin family E member 1): ISO PMID:25091195
- Lif (LIF, interleukin 6 family cytokine): ISO from CTD PMID:21664615
- Stat3: IDA PMID:18782535
- Ccl2: IEP PMID:25813056 | severity, ISO PMID:24927058
- Prkca: ISO from CTD PMID:29341352
- Ide: IEP PMID:26576191
- Aldh1b1: ISO from CTD PMID:29718361
- Gstm1: ISO from CTD PMID:23643483
- Vldlr: ISO from CTD PMID:29289645
- Klb: ISO from CTD PMID:29289645

Genes annotated directly: ISS from MouseDO (4):
Pgrmc1, Aldh1l2, Ppdpf, Sidt2

Shown not to apply (1):
- Il1b : no association, ISO PMID:27730688

Further genes annotated to more specific terms (45):
- Adra2a (adrenoceptor alpha 2A)
- Mc4r (melanocortin 4 receptor)
- Mir223 (microRNA 223)
- Nox4 (NADPH oxidase 4)
- Ripk3 (receptor-interacting serine-threonine kinase 3)
- Atg12 (autophagy related 12)
- Ubd (ubiquitin like modifier D)
- Txnip (thioredoxin interacting protein)
- Cyp7a1 (cytochrome P450 family 7 subfamily A member 1)
- Sod1 (superoxide dismutase 1)
- Serpinf1 (serpin family F member 1)
- Chit1 (chitinase 1)
- Acer3 (alkaline ceramidase 3)
- Irf5 (interferon regulatory factor 5)
- Ulk1 (unc-51 like autophagy activating kinase 1)
- Acta2 (actin alpha 2, smooth muscle)
- Mmp9 (matrix metallopeptidase 9)
- Pink1 (PTEN induced kinase 1)
- Nfkb1 (nuclear factor kappa B subunit 1)
- Smad4 (SMAD family member 4)
- Kif12 (kinesin family member 12)
- Cyp27a1 (cytochrome P450, family 27, subfamily a, polypeptide 1)
- Vwf (von Willebrand factor)
- Bnip3l (BCL2 interacting protein 3 like)
- Nwd1 (NACHT and WD repeat domain containing 1)
- Cd68 (Cd68 molecule)
- Gpbar1 (G protein-coupled bile acid receptor 1)
- Icam1 (intercellular adhesion molecule 1)
- Mir221 (microRNA 221)
- Atg5 (autophagy related 5)
- Mmp13 (matrix metallopeptidase 13)
- Cldn1 (claudin 1)
- Mcl1 (MCL1 apoptosis regulator, BCL2 family member)
- Birc3 (baculoviral IAP repeat-containing 3)
- Ifng (interferon gamma)
- Mir21 (microRNA 21)
- Myd88 (MYD88, innate immune signal transduction adaptor)
- Abca1 (ATP binding cassette subfamily A member 1)
- Amfr (autocrine motility factor receptor)
- Prkn (parkin RBR E3 ubiquitin protein ligase)
- Hspa5 (heat shock protein family A (Hsp70) member 5)
- Mir222 (microRNA 222)
- Pdgfrb (platelet derived growth factor receptor beta)
- Pck1 (phosphoenolpyruvate carboxykinase 1)
- Timp1 (TIMP metallopeptidase inhibitor 1)
